Organism: Pseudomonas aeruginosa PAO1
Source: Gene Ontology annotations
Aspect: molecular function
Evidence codes: IBA biological aspect of ancestor; IEA electronic annotation

Genes annotated directly (4):
- pykA (pyruvate kinase): enables, IEA
- pykF (pyruvate kinase): enables, IEA
- kdpA (potassium-transporting ATPase subunit A): enables, IEA
- PA5178 (hypothetical protein): enables, IBA

GO term: potassium ion binding
Binding to a potassium ion (K+).
Identifier: GO:0030955
Synonyms: K ion binding
Parent terms: is a alkali metal ion binding
